thiamine pyrophosphate transmembrane transport
Bos taurus, Gene Ontology annotations

The process in which thiamine pyrophosphate is transported across a membrane.

Identifier: GO:0030974
Synonyms: thiamin diphosphate transport; thiamin pyrophosphate transport; thiamine diphosphate transport; TPP transport
Parent terms: is a quaternary ammonium group transport; is a organophosphate ester transport; is a thiamine transmembrane transport
Aspect: biological process
Evidence codes: IBA biological aspect of ancestor; IEA electronic annotation; ISS sequence or structural similarity

Genes annotated directly (2):
- SLC25A19 (solute carrier family 25 member 19): involved in, ISS; IBA; IEA
- SLC44A4 (solute carrier family 44 member 4): involved in, ISS; IBA
